Set: ikbke
Organism: Homo sapiens
Source: Harmonizome dataset GeneRIF Biological Term Annotations
Set type: biological term
Association: gene-biological term associations from literature-supported statements describing functions of genes
Measurement: association by literature curation
inhibitor of kappa light polypeptide gene enhancer in B-cells, kinase epsilon. IKBKE is a noncanonical I-kappa-B (see MIM 164008) kinase (IKK) that is essential for regulating antiviral signaling pathways. IKBKE has also been identified as a breast cancer (MIM 114480) oncogene and is amplified and overexpressed in over 30% of breast carcinomas and breast cancer cell lines (Hutti et al., 2009 [PubMed 19481526]).[supplied by OMIM, Oct 2009] (NCBI Entrez Gene Database, 9641)

Genes (11):
AKT1, AURKA, CXCL8, FLT4, FOXO3, IKBKE, MIR155, PDGFRB, PDPK1, SRGAP2, STAT3
